Organism: Homo sapiens
Source: ChEA3 tissue library, liver
Content: genes co-expressed with the factor in samples of this tissue

Co-expressed genes (300):
KPNA6, PRKCI, DDB1, POLR3A, GTF3C4, ZNF79, SLC71A2, CAMSAP1, DYNC1H1, CHD8, DNAJC13, TSR1, POP1, SENP3, AREL1, ACTR8, SART3, TP53BP1, DHX57, MTHFD1L, GOLGA3, COPB2, SRGAP2D, CCT6A, EPRS1,
YKT6, SMCR8, ABCF2, URB2, GEMIN5, SPTLC1, NUP205, KDM1A, ZFR, PDCL, POLR1A, SUPT16H, GCN1, ZSCAN12, VN1R81P, MSANTD4, C22orf23, PTPDC1, BTBD7, RCC2, EXOC6B, CDV3, ZNF629, SMIM10, USP32P3,
ZNF286A, DDX20, USP22, MAP6D1, ZNF845, HMGXB3, OXCT1, PRDM4, GPR107, TRIM37, YEATS2, TOPBP1, RGS20, KLHL18, FBXL19, EIF3B, SPINDOC, SLC7A1, MFN1, RBM12B, STIP1, POLR2B, TATDN2P2, SMG8, RAB23,
HEATR5A, ACLY, OSBPL10, TNPO1, RCC1, DCTN5, C5orf34, PCYT1A, XPOT, EXD2, EMC1, GALNT7, SLC39A10, RYK, LSM11, ETF1, KPNB1, GNA12, ICE1, RPL7AP10, ADAM17, COPG1, NUP133, FBXO45, EIF4G2,
AP2B1, MTA2, HASPIN, DNAJC5, RPSA, SMARCA5, CLTC, ZNF805, RANBP2, TRPC1, GTF3C1, NUP93, SOCS4, TEAD1, DLG5, RP11-598P20.3, SASS6, EIF3A, SF3B3, CSNK2A1, TMEM237, LRP8, FAM220A, HEATR1, IGF2BP3,
ANAPC1, LARS1, POLR3D, TTF2, ZNF416, MEIS3P1, SCRN1, YARS1, SPATS2, FAF2, SSRP1, CCT4, KDM4D, DHX8, EFTUD2, EEF1G, BBS7, IARS1, LARP1, RBBP4, PLEKHA8, CTC-281F24.5, CKAP5, RAVER2, KTI12,
ZFYVE26, MEAK7, TWNK, CHST10, SLC38A1, NUP188, TARS1, KLHL11, ERI1, TRIO, MICB, DBIL5P, PABPC4, VIRMA, FXR1, NSMAF, FAR1, GOLGA2P10, SPIN4, QRFP, ZNF607, SF3A3, HNRNPC, CHPF2, HSPA8,
PDCD11, CDC25A, CAPRIN1, RGP1, ABL1, TRIP12, KHDRBS1, CPSF2, PSMC3IP, CCDC43, DHX37, PLXNA1, RGS9BP, NUDT4B, NUDT4P2, PSMD2, EDRF1, RLIM, LDHB, LRRC59, HROB, FRMD5, FOXK2, PLCB3, PMS2,
SNRNP200, LSM12P1, XPO1, RFWD3, SPTAN1, WDHD1, RCOR1, RAD54B, BEND3, CSNK1A1, ANKRD13C, FLNA, RHOQP1, KDM5B, UTP20, CCDC6, RBM12, HSP90AB1, KIAA1549, RP11-564D11.3, ULBP3, TLK2, CDYL, MSH2, EEF2,
RP11-15K19.2, NCAPD2, BCAT1, CHD4, MTFR2, CDC6, THAP12, MFAP1, NIBAN2, TRIM32, ATP7A, NUCLEOLIN, PGBD1, MYOF, RAB11FIP5, SERBP1, NPM1, MTHFD2, ANKRD42, PRMT5, PI4K2A, NOMO1, TXLNA, RP13-39P12.2, TICRR,
GMPS, GTF3C2, AC084219.2, MFAP3, OBI1, CBX1, OSBPL3, PRKDC, AGAP1, NHS, KATNIP, HDLBP, CCDC77, YBX1, HAUS6, PPAT, RBM15B, SLC7A11, RAB35, RP11-73M18.2, KPNA4, MKRN2, DIAPH3, RPTOR, HIF1AN,
CDK2, RHOBTB2, SLC1A5, DHX9, LLGL1, PRPF8, ZSCAN25, TSSK5P, G2E3, EIF4G1, NVL, WDR82, YWHAG, BICD1, ANKIB1, RP11-173A8.2, TPD52L2, SLC25A24, CCDC93, CEP97, LIMA1, CAND1, STIL, SIX4, SNX12

Transcription factor: ZSCAN20 (zinc finger and SCAN domain containing 20)
